Organism: Homo sapiens
Source: miEAA, GO Annotations mature

microRNAs (3):
hsa-miR-26b-5p hsa-miR-34a-5p hsa-miR-590-3p

microRNA set: negative regulation of chemokine production (GO:0032682)
